Set: cerebral aneurysm
Species: Homo sapiens
Database: Harmonizome dataset GWASdb SNP-Phenotype Associations
Link: http://jjwanglab.org/gwasdb/gwasdb2/gwasdb2/go_trait/HP:0004944
Set type: phenotype
Association: gene-phenotype associations by manual GWAS curation
Measurement: genetic association by data aggregation from genome-wide association and other genetic association studies

Genes (61):
CDKN2B-AS1, CNNM2, STARD13, EDNRA, BOLL, ALDH2, BET1L, SH3TC2, CHRM2, RHBG, ZNF534, AGMO, ASIC2, GALNT14, DRC8, PIKFYVE, DACT3, TGFA, CARINH, CACNA1E, ARHGEF11, BCAT1, HMGA2, TTC1, SEMA6B,
NGEF, GYS2, AGBL1, LARGE1, CDH13, FGF17, PLXNA2, ABLIM1, OSBPL8, IL17RB, ITPR3, SIM1, PON2, CCDC102A, PDGFB, AKAP5, ITPRID1, PAFAH2, ZBTB1, TBX18, NINJ2, SLC4A4, TSPAN18, HIVEP3, CARMIL1,
ADAMTS17, ADGRB3, GPSM3, CNTN5, CACNA2D3, MDS2, STX2, ADAMTS6, NRXN3, RBM47, CNTN4
